Organism: Homo sapiens
Source: Harmonizome dataset DISEASES Experimental Gene-Disease Association Evidence Scores
Set type: disease
Association: gene-disease associations by integrating evidence from experimental studies
Measurement: genetic association by data aggregation from genome-wide association and other genetic association studies

Genes (272):
HLA-DQA1, CFB, SLC44A4, LPP, HLA-C, IKZF1, HLA-A, ATXN2, HLA-DPA1, RAET1L, NAB1, OLIG3, TYR, ULBP3, RGS1, CCR3, GPR19, TET3, TREH, RNASET2, C1QTNF6, ETS1, ITGAM, IL18RAP, RASGRP3,
TAGAP, FAP, RERE, IL21, DENND1B, TNFSF15, PTPRK, SH2B3, TNFAIP3, SPIB, FANCA, IL18R1, EXOC3L4, PUS10, BLTP1, BLTP3A, CXCR5, CLEC16A, MANBA, CDKN1B, LRRC18, IL12RB2, DRAM1, CAPSL, VWA7,
SLC15A4, NOTCH4, RAD51B, SLC9A4, ITGAX, XKR6, PHF19, ARID5B, UBE2E3, HLA-DRB1, BLK, PTTG1, TNXB, ADAD1, RPS6KA4, RUNX3, TNPO3, PTPN2, ATF6B, PHRF1, AGPAT1, BACH2, FKBPL, ADPRH, FAM167A-AS1,
DDX39B, RNF5, PSORS1C1, PSORS1C2, ZC3H7B, ZMIZ1, LOC392787, IL12A, RPL3, UBASH3A, GTF2H4, MICA, ICOSLG, DDX6, SLC1A2, IKZF3, TNFRSF1A, CCR4, IL2RA, MMEL1, MUC21, INAVA, LYN, TNIP1, ATAT1,
MUCL3, ICOS, POU5F1, MICB, PXK, PLEK, ARHGAP31, C6orf15, AFF1, HLA-E, TRIM15, TRIM31, ELF1, ERBB3, RPP21, LBH, PRDM1, PLCL2, HLA-DOB, CREBL2, POU2AF1, SPRED2, HIP1, RPS26, GZMB,
EHMT2, PRR14, RMI2, TRIM26, HLA-G, CASP7, IL7R, IER3, HERC2, NEU1, XCR1, ZC3H10, BAG6, TMSB4X, LRRC2, HLA-DQA2, CCDC88B, SKIC2, SMOC2, TICAM1, PARK7, PTPN22, LINC00208, EIF4E, NMNAT2,
SCUBE1, PRRC2A, HLA-DPB1, PTPN11, SOX5, NFIA, IL2, LTF, ATG5, TNFSF4, REL, CD247, PRRT1, CDH7, TNKS, BAD, HLA-DPB2, PDHX, IKZF4, ELMO1, FRMD4B, YDJC, STX17, ICA1, CDK2,
MYH15, BRAP, ANKRD55, ZNF689, CCR2, MYNN, HECTD4, LY6G6C, HSPA1L, JAZF1, MPIG6B, HECA, PRDX5, APOM, IRF5, SLC9A2, LAMC2, DLEU1, RAB5B, UBE2L3, FCGR2A, FBXL20, IFI16, KCNMB3, LRRIQ4,
SOX6, ZNF639, STAT4, PLXNA4, GRB10, WHR1, RETNLB, COL25A1, XPO1, TTC34, CTLA4, DDA1, WNT3, FYCO1, LEF1, AJAP1, HUNK, USP34, TNFSF18, SLC24A3, SCHIP1, NAA25, DCC, IL13, ZNF385B,
WDFY4, PFKFB3, MICAL3, TMTC2, TG, CUX2, IL10, SUOX, SLC29A3, NTNG2, LINC02901, OS9, FOXP1, GHR, SLC1A7, ZFP36L1, ALPK2, CCR6, PRMT2IP, NCALD, TBL1XR1, IRF4, CRH, AMY1A, BANK1,
IL33R, ERG, OSBPL8, RASAL2, APOBEC4, RGL1, LYST, CD274, OR4A15, NEGR1, SEZ6L2, SCN10A, PPRC1, TIMMDC1, NAALADL2, SPANXN3, TMC2, CD80, SLC7A11, CAMTA1, HERC1, NRXN1

Gene set: hypersensitivity reaction type ii disease
An immune system disease that is an overactive immune response of the body against substances and tissues normally present in the body resulting from an abnormal functioning of the immune system that results in the production of antibodies or T cell directed against the host tissues. (Human Disease Ontology, DOID_417)
